# metal resistance: decreased (lead nitrate)

Organism: Saccharomyces cerevisiae S288C
Source: Saccharomyces Genome Database phenotype annotations

Genes whose perturbation gives this phenotype (6):
- YCF1 (ATP-binding cassette glutathione S-conjugate transporter YCF1): null, classical genetics PMID:25018780
- VMA2 (H(+)-transporting V1 sector ATPase subunit B): null, classical genetics PMID:24013611
- VMA1 (H(+)-transporting V1 sector ATPase subunit A): null, classical genetics PMID:24013611
- VPS16 (tethering complex subunit VPS16): null, classical genetics PMID:24013611
- VMA3 (H(+)-transporting V0 sector ATPase subunit c): null, classical genetics PMID:24013611
- VPH1 (H(+)-transporting V0 sector ATPase subunit a): null, classical genetics PMID:24013611

Parent terms: is a metal resistance: decreased
